Compound: IOX4
Species: Homo sapiens
Database: Probes & Drugs

Targets (7):
- A085R: cellular pActivity 5.6
- EGLN1 (egl-9 family hypoxia inducible factor 1): biochemical pActivity 8.52
- EGLN2 (egl-9 family hypoxia inducible factor 2): biochemical pActivity 7.3
- HIF1AN (hypoxia inducible factor 1 subunit alpha inhibitor): biochemical pActivity 4.18
- OGFOD1 (2-oxoglutarate and iron dependent oxygenase domain containing 1): biochemical pActivity 5.29
- TET1 (tet methylcytosine dioxygenase 1): cellular pActivity 4.76
- TET2 (tet methylcytosine dioxygenase 2): cellular pActivity 4.72
